heparan sulfate proteoglycan metabolic process (GO:0030201)
Caenorhabditis elegans, WormEnrichr library GO Biological Process AutoRIF

Set type: genes linked to the term through PubMed papers that mention both

Genes (51):
egl-17, let-268, unc-129, sax-7, lon-2, unc-6, dpy-21, gpn-1, lig-4, sqv-4, rib-2, rib-1, sqv-8, sqv-7, smu-2, unc-112, egl-15, efn-4, sdn-1, sqv-5, hst-2, mom-5, let-23, unc-5, epi-1,
chst-1, slt-1, sqv-6, egl-20, sqv-2, mig-5, syx-4, unc-52, zfp-1, sqv-1, crt-1, lin-35, eel-1, mec-8, hst-3.2, cfz-2, unc-40, hse-5, ptp-3, cdh-4, smu-1, mig-13, igdb-2, mab-5, dbl-1,
pyr-1
